# Psoriasis

Organism: Homo sapiens
Source: Enrichr library GeDiPNet 2023
Set type: genes associated with a disease
Resource: http://gedipnet.bicnirrh.res.in/

Genes (278):
ACO1 ACTA2 ADCY3 ADCY7 ADGRL2 AHR AIM2 ALDH2 ANKRD30A ANKRD55 ANTXR2 AP1S3 AP5B1 APOE ASAP2 ATG16L1 ATG5 ATXN2 ATXN2L BACH2 BANK1 BLOC1S2 BLTP1 BPTF BSN
BTD C17orf67 C1orf141 CAMK2G CARD14 CARD9 CARINH CARM1 CASR CAST CAT CAVIN1 CCDST CCHCR1 CCR5AS CD226 CD40 CD6 CDKAL1 CEP43 CFL1 CHROMR CHST8 CLCN6 CLEC16A
CMC1 COG6 CP CPEB4 CRB1 CREM CRP CS CSF2 CSMD1 CYP2S1 DAG1 DAP DELEC1 DENND1B DNAJB4 DNMT3A DONSON ELMO1 ELOA ELOA-AS1 ERAP1 ERAP2 ERN1 ESR2
ETS1 EXOC2 FAM177A1 FBXL19 FIBP FNBP1 FNDC3A FUT2 GAL3ST2 GART GATD3 GBA1LP GCKR GIPC2 GJB2 GLYAT GNA12 GPR160 GPR183 GPR35 HCAR2 HCP5 HDAC7 HIPK1 HLA-B
HLA-C ICAM5 IFIH1 IFNG-AS1 IFNGR2 IFNLR1 IGF2-AS IKBKE IL10 IL12B IL13 IL18R1 IL19 IL1B IL1R1 IL23A IL23R IL27 IL2RA IL36RN IL4 IL6 IL6R INAVA INS-IGF2
IRGM ITGAL ITPRID1 JAZF1 KCNH7 KEAP1 KLF13 KLRC1 KPLCE KPRP KSR1 LCE3B LCE3C LCE3D LINC00598 LINC00824 LINC00993 LINC01147 LINC01250 LINC01620 LINC01714 LINC01932 LINC02213 LINC02571 LINC02863
LRRC43 LRRK2 LURAP1L MGMT MKI67 MST1 MYPN MYRF MYT1L NDFIP1 NFATC1 NFKB1 NFKBIA NKD1 NOD2 NOS2 NOTCH1 NPEPPS NPPA NR5A2 NRAD1 NXPE1 OSMR PAK5 PARK7
PCNA PDE4A PKIG PLAU PLCL2 POLI PPARG PPP2R3C PRDM1 PRKCB PRKCQ PRKRA PRORP PTPN2 PTPN22 PTPRN2 PTTG1 PUDPP2 PUS10 QTRT1 RAD50 RASIP1 RAVER1 RDUR RDX
REL REL-DT REN REV3L RGS6 RIC8B RIGI RMI2 RNF114 RNF145 RPS26 RPS6KB1 RTEL1-TNFRSF6B RUNX1 RUNX3 S100A7 SBNO2 SCRN1 SERPINB8 SETD1A SH2B3 SIRAL2 SKAP2 SLC39A11 SLC60A2
SLC9A8 SLIT3 SMAD3 SOD2 SON SP140 SPATA2 SPMIP7 STAT2 STAT3 STK11 STX1B SUOX SYNE2 TAGAP TEX41 TGFA TH2LCRR THADA TLR4 TMEM258 TNF TNFAIP3 TNFRSF14 TNFRSF1A
TNFRSF6B TNFSF15 TNIP1 TP53 TRAF3IP2 TRAF3IP2-AS1 TRIM65 TSPAN14 TYK2 UBAC2 UBASH3A UBBP4 UBE2L3 UQCR10 USP49 VEGFA VNN1 VNN2 VNN3P ZC3H12C ZFYVE16 ZGLP1 ZMIZ1 ZNF365 ZNF816
ZNF816-ZNF321P ZNF831 ZPBP2
